DNA clamp unloader activity
Sus scrofa, Gene Ontology annotations

Facilitating the opening of the ring structure of the PCNA complex, or any of the related sliding clamp complexes, and their removal from the DNA duplex, driven by ATP hydrolysis.

Identifier: GO:0061860
Synonyms: DNA clamp unloading activity
Parent terms: is a ATP-dependent activity, acting on DNA
Aspect: molecular function
Evidence codes: IBA biological aspect of ancestor; IEA electronic annotation

Genes annotated directly (2):
- ATAD5 (ATPase family AAA domain containing 5): enables, IBA; IEA
- RFC1 (replication factor C subunit 1): enables, IBA; IEA
